Gene set: mitochondrial respiratory chain complex assembly (GO:0033108)
Species: Caenorhabditis elegans
Database: WormEnrichr library Coexpression Predicted GO Biological Process 2018
Set type: genes predicted for the term from their co-expression with genes already linked to it

Genes (200):
mrpl-11 ubc-16 ubc-14 eif-3.K tomm-20 immp-2 rpl-23A.1 sucl-2 rplp-1 rpl-31 tin-13 mtss-1 C14B9.10 romo-1 F52C12.2 mrps-7 dph-3 rab-39 rab-19 F52C12.6 sdhd-1 C07H6.2 mrpl-10 cup-2 mrpl-20
F53A3.7 prdx-6 rpl-29 cyc-2.1 cuc-1 F37F2.2 ZK512.4 mrpl-58 R12E2.13 mrps-6 hrg-4 clk-1 dpm-1 rps-23 agt-1 sel-9 emg-1 lsm-6 nduf-6 ife-2 lsm-7 C43E11.9 mrpl-39 timm-23 arx-5
lmtr-2 mai-2 mrps-11 popl-5 rsl-24D1 coq-3 ubl-5 tppp-1 phip-1 mals-1 cox-17 pfd-1 lsm-5 taf-13 rpl-38 mrps-12 daf-31 emre-1 ech-7 popl-4 gtf-2A2 ptps-1 ubh-3 immp-1 F35H10.5
cri-3 tomm-7 tin-9.1 tac-1 F58F12.1 T27E9.2 psme-3 lsm-4 npp-20 coq-4 F29A7.6 sod-2 spt-4 serp-1.2 rps-19 Y48A6B.3 ndub-3 rpc-25 B0250.5 asg-2 tut-1 vps-2 mrpl-2 ndua-7 R07E4.3
ciao-1 cyn-13 rpl-22 gsto-1 atp-5 dlc-2 mrpl-24 timm-17B.1 F49C12.11 mrps-16 C32E8.9 spcs-3 Y22D7AL.10 manf-1 rpl-34 nxt-1 rpb-9 ndus-8 trx-4 Y53F4B.14 sec-61.G eif-2beta ndx-4 F44E2.6 rps-27
snr-6 F40A3.3 Y39B6A.34 rps-16 tin-10 T02H6.11 Y74C10AL.2 natb-1 rrsr-1 Y39B6A.3 mrps-18A sec-61.B mrps-18B znf-593 nol-16 C11D2.7 vha-1 mrps-24 rpl-36 nduv-2 rps-9 W04C9.2 har-1 nduf-7 ndab-1
F09E5.3 F45G2.9 mrpl-55 clpp-1 eif-3.F mev-1 rpl-26 mrps-17 mrpl-41 ndab-2 lin-52 set-29 ife-1 F56B3.11 lpd-8 cox-7C F45G2.8 Y47D3A.21 der-2 mrpl-13 Y116A8C.30 snr-5 mrps-21 mtp-18 rpc-11
ddp-1 djr-1.1 htip-2 did-2 F53E10.6 pfd-5 trpp-5 mrpl-47 cyn-3 snr-3 cox-6A mrpl-23 F45H10.2 exos-7 eif-6 mrps-2 tmem-208 arch-1 C25G4.2 asg-1 vps-22 dnj-21 pfn-3 C47G2.3 mrpl-16
